Phenotype: Cerebellar hemangioblastoma
Species: Homo sapiens
Database: Human Phenotype Ontology gene annotations
Description: A hemangioblastoma of the cerebellum.
Identifier: HP:0006880
Synonyms: Hemangioblastoma, sporadic cerebellar
Parent terms: is a Abnormal cerebellum morphology; is a Hemangioblastoma

Genes with this phenotype in their diseases (2):
- CCND1 (cyclin D1): Von Hippel-Lindau disease (ORPHA:892, frequent); von Hippel-Lindau disease (OMIM:193300)
- VHL (von Hippel-Lindau tumor suppressor): Von Hippel-Lindau disease (ORPHA:892, frequent); von Hippel-Lindau disease (OMIM:193300)
